Organism: Homo sapiens
Source: MSigDB 2026.2.Hs, GO biological process

Members (9):
SOD2, CFTR, KCNA5, HCN1, TRPC5, KCTD7, AGT, SLC26A3, KCNC2

Gene set: GOBP_MEMBRANE_HYPERPOLARIZATION
membrane hyperpolarization
Exact source: GO:0060081
